V(D)J recombination
Xenopus tropicalis, Gene Ontology annotations

The process in which immune receptor V, D, and J, or V and J gene segments, depending on the specific receptor, are recombined within a single locus utilizing the conserved heptamer and nonomer recombination signal sequences (RSS).

Identifier: GO:0033151
Synonyms: V(D)J joining; V-D-J joining; V-D-J recombination; V-J joining; V-J recombination
Parent terms: is a somatic diversification of immune receptors via germline recombination within a single locus
Child terms with annotated genes: immunoglobulin V(D)J recombination (3)
Aspect: biological process
Evidence codes: IBA biological aspect of ancestor; IEA electronic annotation

Genes annotated directly (2):
- rag2 (recombination activating gene 2): involved in, IBA
- rag1 (recombination activating gene 1): acts upstream of or within, IEA | involved in, IBA

Further genes annotated to more specific terms (3):
lig4, prkdc, xrcc4
